SEPT4
Homo sapiens, Enrichr library huMAP

Set type: proteins that physically interact with the named protein or belong to its complex
Resource: http://proteincomplexes.org/

Genes (10):
- SEPTIN1 (septin 1)
- SEPTIN10 (septin 10)
- SEPTIN11 (septin 11)
- SEPTIN2 (septin 2)
- SEPTIN3 (septin 3)
- SEPTIN5 (septin 5)
- SEPTIN6 (septin 6)
- SEPTIN7 (septin 7)
- SEPTIN8 (septin 8)
- SEPTIN9 (septin 9)
